Disease: inflammatory bowel disease 10
Species: Mus musculus
Database: Alliance of Genome Resources disease annotations
Description: An inflammatory bowel disease that has material basis in variation in the ATG16L1 gene on chromosome 2q37.
Identifier: DOID:0110885
Synonyms: ATG16L1-RELATED CONDITION; IBD10; inflammatory bowel disease (Crohn disease) 10
Parent terms: is a monogenic disease; is a inflammatory bowel disease
Evidence codes: IEA electronic annotation; TAS traceable author statement

Associated genes (2):
- Atg16l1 (autophagy related 16 like 1): implicated, TAS (Atg16l1<Gt(XR0164)Wtsi>) PMID:18849966; TAS (Atg16l1<Gt(BC0122)Wtsi>) PMID:18849966 | implicated via orthology, IEA based on ATG16L1 (Hsa), Atg16 (Dme)
- Atg16l2 (autophagy related 16 like 2): implicated via orthology, IEA based on Atg16 (Dme)
